Compound: Kinome_3461
Species: Homo sapiens
Database: DSigDB
Evidence: kinase inhibitor profiling, Roche panel

Targets (3):
- DAPK3 (death associated protein kinase 3): Ki 2.51189 nM
- IRAK4 (interleukin 1 receptor associated kinase 4): Ki 12.5893 nM
- PLK1 (polo like kinase 1): Ki 6.30957 nM
